# succinate-semialdehyde dehydrogenase [NAD(P)+] activity

Organism: Candida albicans SC5314
Source: Gene Ontology annotations
Aspect: molecular function
Evidence codes: IEA electronic annotation; NAS non-traceable author statement

Catalysis of the reaction: succinate semialdehyde + NAD(P)+ + H2O = succinate + NAD(P)H + H+.

Genes annotated directly (1):
- UGA2 (Uga2p): enables, NAS PMID:11737641; IEA

Further genes annotated to more specific terms (2):
- CAALFM_C103440CA (uncharacterized protein)
- CAALFM_C303470WA (succinate-semialdehyde dehydrogenase (NAD(P)(+)))

Identifier: GO:0009013
Parent terms: is a oxidoreductase activity, acting on the aldehyde or oxo group of donors, NAD or NADP as acceptor
Child terms with annotated genes: succinate-semialdehyde dehydrogenase (NAD+) activity (3)
